# UGAGUUU

Organism: Mus musculus
Source: miEAA, miRBase Seed family mature

microRNAs (1):
mmu-miR-6537-5p
